PMC3163944__F7
Homo sapiens, Harmonizome dataset PFOCR Pathway Figure Associations 2023

Disruption of the histone acetyltransferase MYST4 leads to a Noonan syndrome-like phenotype and hyperactivated MAPK signaling in humans and mice (Pathway Figure Optical Character Recognition, )

Study: PMC3163944
Link: https://pfocr.wikipathways.org/figures/PMC3163944__F7.html
Set type: pathway

Genes (32):
PTPN7, DUSP2, DAXX, GNA12, DDIT3, EGFR, PRKX, MAP2K6, MAX, EGF, FAS, ATF2, GAB2, PTPN5, STMN1, MAP2K2, NTRK1, MEF2C, ELK1, MAP2K4, JUND, TNF, RASA2, SRF, NTRK2,
MAP2K7, MAP2K3, FLNA, SHOC2, CD14, ELK4, GRB2
